Gene list: Sin Nombre virus viral RNA polymerase (L protein)
Species: Homo sapiens
Database: Enrichr library Virus-Host PPI P-HIPSTer 2020
Set type: human proteins that interact, or are predicted to interact, with a virus or viral protein
Resource: http://phipster.org/

Genes (32):
BRCA1, HSPA5, ESR1, FN1, PTK2, GRB2, YWHAB, SRC, APP, ATM, YWHAQ, PFAS, UBC, SUMO2, NEDD8, STAT1, MDM2, STAT3, YWHAG, YWHAZ, BAG3, PARP1, EZR, YWHAH, PTK2B,
MSN, RB1, SFN, XPO1, UBD, HSPA8, YWHAE
